Transcription factor: NOTCH3 (notch receptor 3)
Species: Homo sapiens
Database: TransmiR v3, literature

Activated microRNAs (2):
- hsa-mir-223: MDA-MB-231, Luciferase reporter assay; PMID 24727676, 38164285
- hsa-mir-488: MCF-7;MDA-MB-231, ChIP, Luciferase reporter assay; PMID 33099573
